Organism: Homo sapiens
Source: Harmonizome dataset TISSUES Text-mining Tissue Protein Expression Evidence Scores
Set type: tissue
Association: protein-tissue associations from automated text-mining of biomedical literature
Measurement: association by text-mining

Genes (223):
MGP, MGAM, SCGB2A1, SPG7, MB, PIGN, ZNF644, PCMTD1, NUDT3, IAH1, CD79A, PTH2, PVALB, CSN1S1, NMU, ALB, PTH2R, GNS, FBRS, BCS1L, CALB1, LRP2, FOS, HELT, SCGB2A2,
CALB2, KCNH7, MIDN, LYZ, MT-ATP8, PIRT, NAA10, CDSN, NCDN, SLITRK6, PIP, PLEKHA7, ACHE, SLC17A6, MPV17, DGKG, PSME2, RRAGB, DACH2, GAD2, MN1, VPS13D, ITGA2, ACTN4, GCA,
RAD54B, GCH1, ATP6AP1, DGKB, ERCC4, INS, ATE1, ZIC4, ZBTB25, UTS2B, KIAA0319, ERCC2, XRCC1, LAMTOR5, ST18, TMEM67, FBXL20, IFIT3, WT1, CHAT, LBR, CAND1, CA4, HCLS1, VIM,
IGHA1, PCP4, PPP3R1, CALCA, CCT4, MNT, FCRL3, HAND1, SLCO1B1, HLA-DPA1, EPHA8, CA14, ACE, COL18A1, GRM6, HBE1, SP3, NAA15, FGD1, CHST2, IFNL3, LACTB, BSN, TINF2, STK39,
FLVCR2, CHRNA3, PER2, PAG1, CHRNA5, GSTP1, SERPINA3, PSMB1, UBC, ZNF423, XPC, NSL1, RPS27A, COX5A, MFRP, GNPTAB, NAGS, PTPRU, ZNF347, LCMT2, UBB, RPS19, HFE, CPSF4, GGN,
EBI3, CTNND2, SYNPO, NPC1, AMY2A, IFIH1, GAPDH, CYP2C9, PER1, OPRL1, TRHDE, GREB1, SLC25A20, COL11A1, PLA2R1, MACF1, MIR22, DGKA, ESR1, CALCB, ILF3, NMBR, MIR192, ADH7, HAVCR1,
PTPRO, LSP1, MRPL49, SNRNP40, ALOX15, GSTA3, ACOT13, GSTA4, BCAT2, GSTA2, GSTA1, STAT4, DTNA, SMUG1, IL18, NR1D1, MMUT, BHLHE22, PNN, PIK3C2A, SOD2, MSH2, KNL1, NMUR2, SHF,
SCGN, UBTF, CTBP2, DYNLL1, EFNA2, MYOG, MEGF6, PCLAF, SHB, TH, BCHE, BLOC1S6, SPDEF, ETFA, EPHA5, PGM3, PYY, GRAP2, HLA-DQA2, F2, SLC17A7, MBNL1, HLA-DQA1, LALBA, EPHA7,
CCK, ELL, GRIN2B, CFI, LHX2, POSTN, ROBO2, NEXN, PNOC, OAT, PTGFR, TARBP2, NAA50, PDGFC, TRDN, PDCL, ATP2B2, STMN2, NEFL, SDF4, ROBO1, OPTN, LDLR

Gene list: medial geniculate body
The medial group of a pair of prominent cell groups in the posteroinferior aspects of the thalamus, serving as the last of a series of processing stations along the auditory conduction pathway to the cerebral cortex. (BRENDA Tissue and Enzyme Source Ontology, BTO_0002674)
